Organism: Homo sapiens
Source: Harmonizome dataset CTD Gene-Chemical Interactions
Set type: chemical
Association: gene-chemical associations by manual literature curation
Measurement: association by literature curation

Genes (12):
ACO2, CASP3, GFAP, GRIA1, GRIA2, MAPK1, MAPK3, NEFL, NEFM, SCT, TAC1, VIM

Set: 6-Cyano-7-nitroquinoxaline-2,3-dione
A quinoxaline derivative that has formula C9H4N4O4. (Chemical Entities of Biological Interest Ontology, CHEBI_34468)
Link: http://ctdbase.org/detail.go?type=chem&acc=D018750
